crossover junction DNA endonuclease activity
Nakaseomyces glabratus CBS 138, Gene Ontology annotations

Catalysis of the endonucleolytic cleavage at a junction such as a reciprocal single-stranded crossover between two homologous DNA duplexes (Holliday junction).

Identifier: GO:0008821
Synonyms: crossover junction endodeoxyribonuclease activity; crossover junction endoribonuclease activity; endodeoxyribonuclease RUS activity
Parent terms: is a DNA endonuclease activity, producing 3'-phosphomonoesters
Aspect: molecular function
Evidence codes: IEA electronic annotation

Genes annotated directly (1):
- CAGL0K06941g: enables, IEA
